GO term: negative regulation of amyloid precursor protein biosynthetic process
Species: Homo sapiens
Database: Gene Ontology annotations
Description: Any process that stops, prevents, or reduces the frequency, rate or extent of the chemical reactions and pathways resulting in the formation of amyloid precursor protein (APP), the precursor of amyloid-beta.
Identifier: GO:0042985
Synonyms: down regulation of amyloid precursor protein biosynthetic process; down-regulation of amyloid precursor protein biosynthetic process; downregulation of amyloid precursor protein biosynthetic process; negative regulation of amyloid precursor protein anabolism; negative regulation of amyloid precursor protein biosynthesis; negative regulation of amyloid precursor protein formation
Parent terms: is a negative regulation of glycoprotein biosynthetic process; is a regulation of amyloid precursor protein biosynthetic process
Regulates: negatively regulates amyloid precursor protein biosynthetic process
Aspect: biological process
Evidence codes: IBA biological aspect of ancestor; IDA direct assay; IEA electronic annotation; IGI genetic interaction; IMP mutant phenotype; ISS sequence or structural similarity

Genes annotated directly (21):
- ABCA7 (ATP binding cassette subfamily A member 7): involved in, ISS
- ADAM10 (ADAM metallopeptidase domain 10): involved in, IDA PMID:33731436
- AGO2 (argonaute RISC catalytic component 2): involved in, ISS (has input APP)
- BACE2 (beta-secretase 2): involved in, IMP PMID:12801932
- GDPD5 (glycerophosphodiester phosphodiesterase domain containing 5): involved in, IDA PMID:33731436; IEA
- ITM2A (integral membrane protein 2A): involved in, IBA
- ITM2B (integral membrane protein 2B): involved in, IDA PMID:16027166; IDA PMID:18524908; IBA
- ITM2C (integral membrane protein 2C): involved in, IBA
- MIR101-1 (microRNA 101-1): involved in, ISS (has input APP; occurs in hippocampal neuron)
- MIR106A (microRNA 106a): involved in, IDA (has output APP; has output APP) PMID:18684319
- MIR144 (microRNA 144): involved in, IDA (occurs in neuron; has input APP) PMID:27329039
- MIR147A (microRNA 147a): involved in, IDA PMID:21982160
- MIR153-1 (microRNA 153-1): involved in, IDA PMID:21982160
- MIR17 (microRNA 17): involved in, IDA PMID:21982160
- MIR20A (microRNA 20a): involved in, IDA PMID:21982160
- MIR298 (microRNA 298): involved in, IDA (occurs in brain) PMID:31942037
- MIR31 (microRNA 31): involved in, IGI with APP (causally upstream of negative regulation of amyloid fibril formation; occurs in hippocampal formation) PMID:32069773
- MIR323A (microRNA 323a): involved in, IDA PMID:21982160
- MIR455 (microRNA 455): involved in, IDA (occurs in neuron; causally upstream of negative regulation of amyloid-beta formation) PMID:31181293
- MIR520C (microRNA 520c): involved in, IDA (has output APP; has output APP) PMID:18684319
- MIR644A (microRNA 644a): involved in, IDA PMID:21982160
